# thyroid hormone generation

Organism: Macaca mulatta
Source: Gene Ontology annotations
Aspect: biological process
Evidence codes: IBA biological aspect of ancestor; IEA electronic annotation; ISS sequence or structural similarity

The formation of either of the compounds secreted by the thyroid gland, mainly thyroxine and triiodothyronine. This is achieved by the iodination and joining of tyrosine molecules to form the precursor thyroglobin, proteolysis of this precursor gives rise to the thyroid hormones.

Genes annotated directly (4):
- CPQ (carboxypeptidase Q): involved in, IBA
- CTSK (cathepsin K): involved in, ISS
- TG (thyroglobulin): involved in, IBA; IEA
- TPO (thyroid peroxidase): involved in, IBA; IEA

Genes annotated directly: involved in, IEA (5):
CTSB, DUOX1, DUOX2, SLC26A7, SLC5A5

Identifier: GO:0006590
Parent terms: is a thyroid hormone metabolic process
